Organism: Rattus norvegicus
Source: Alliance of Genome Resources disease annotations
Evidence codes: IEA electronic annotation

Associated genes (9):
- Tuba1a (tubulin, alpha 1A): implicated via orthology, IEA based on TUB1 (Sce), TUB3 (Sce)
- Tuba1a-ps1 (tubulin, alpha 1A, pseudogene 1): implicated via orthology, IEA based on TUB1 (Sce), TUB3 (Sce)
- Tuba1b (tubulin, alpha 1B): implicated via orthology, IEA based on TUB1 (Sce), TUB3 (Sce)
- Tuba1c (tubulin, alpha 1C): implicated via orthology, IEA based on TUB1 (Sce), TUB3 (Sce)
- Tuba3a (tubulin, alpha 3A): implicated via orthology, IEA based on TUB1 (Sce), TUB3 (Sce)
- Tuba3b (tubulin, alpha 3B): implicated via orthology, IEA based on TUB1 (Sce), TUB3 (Sce)
- Tuba4a (tubulin, alpha 4A): implicated via orthology, IEA based on TUB1 (Sce), TUB3 (Sce), TUBA4A (Hsa)
- Tuba8 (tubulin, alpha 8): implicated via orthology, IEA based on TUB1 (Sce)
- Tubal3 (tubulin, alpha-like 3): implicated via orthology, IEA based on TUB1 (Sce), TUB3 (Sce)

Disease: amyotrophic lateral sclerosis type 22
An amyotrophic lateral sclerosis that has material basis in mutation in the TUBA4A gene on chromosome 2q35.
Identifier: DOID:0060355
Synonyms: ALS 22; ALS22; amyotrohpic lateral sclerosis 22 with or without frontotemporal dementia; amyotrophic lateral sclerosis 22; amyotrophic lateral sclerosis 22 with frontotemporal dementia; amyotrophic lateral sclerosis 22 with or without frontotemporal dementia
Parent terms: is a amyotrophic lateral sclerosis; is a frontotemporal dementia
